Relations of Homo sapiens POU4F1 in MSigDB transcription factor motif sets, through Pathway Commons

POU4F1 has its expression controlled by E2F1; E2F4; FOXA1; FOXN1; FOXO4; GATA1; GTF2A1; GTF2A2; GTF3A; HLF; IRF8; ITGAL; LEF1; MAZ; MEF2A; MEIS1; NF1; POU6F1; RB1; REPIN1; SMAD3; SOX5; SRY; STAT4; STAT5A.
POU4F1 has its expression controlled by STAT5B; TAL1; TBP; TCF3; TFAP4; TFDP1; TFDP2; ZBTB14; ZBTB18; ZEB1.